uridine transmembrane transport
Sus scrofa, Gene Ontology annotations

The directed movement of uridine, uracil riboside, across a lipid bilayer, by means of some agent such as a transporter or pore.

Identifier: GO:0015862
Parent terms: is a pyrimidine nucleoside transport; is a pyrimidine-containing compound transmembrane transport; is a nucleoside transmembrane transport
Aspect: biological process
Evidence codes: IBA biological aspect of ancestor; IEA electronic annotation; ISS sequence or structural similarity

Genes annotated directly (5):
- SLC28A1 (solute carrier family 28 member 1): involved in, IBA; IEA; ISS
- SLC28A2 (solute carrier family 28 member 2): involved in, IEA
- SLC28A3 (solute carrier family 28 member 3): involved in, IEA
- SLC29A1 (solute carrier family 29 member 1): involved in, IEA
- SLC29A2 (solute carrier family 29 member 2): involved in, IBA; IEA
